GO term: spindle midzone assembly
Species: Xenopus tropicalis
Database: Gene Ontology annotations
Description: The cell cycle process in which aggregation, arrangement and bonding together of a set of components to form the spindle midzone. The spindle midzone is the area in the center of the spindle where the spindle microtubules from opposite poles overlap.
Identifier: GO:0051255
Synonyms: spindle midzone biogenesis; spindle midzone biosynthesis; spindle midzone formation
Parent terms: is a microtubule-based process; is a cell cycle process; is a cellular component assembly; part of spindle assembly
Child terms with annotated genes: mitotic spindle midzone assembly (7); meiotic spindle midzone assembly (1)
Aspect: biological process
Evidence codes: IEA electronic annotation

Genes annotated directly (1):
- lzts2 (leucine zipper, putative tumor suppressor 2): acts upstream of or within, IEA

Further genes annotated to more specific terms (8):
kif23 aurkb prc1.2 prc1 racgap1 incenp map10 racgap1.2
